intermediate-density lipoprotein particle
Danio rerio, Gene Ontology annotations

A triglyceride-rich lipoprotein particle that typically contains APOB100, APOE and APOCs and has a density of 1.006-1.019 g/ml and a diameter of between 25-30 nm. IDL particles are found in blood and are formed by the delipidation of very-low-density lipoprotein particles (VLDL). IDL particles are removed from blood by the liver, following binding to the APOE receptor, or are converted to low-density lipoprotein (LDL).

Identifier: GO:0034363
Synonyms: IDL complex; IDL particle; intermediate-density lipoprotein complex
Parent terms: is a triglyceride-rich plasma lipoprotein particle
Aspect: cellular component
Evidence codes: IBA biological aspect of ancestor; ISS sequence or structural similarity

Genes annotated directly (2):
- apoc2 (apolipoprotein C2): part of, IBA
- apoeb (apolipoprotein Eb): part of, ISS
